# Adenoma

Organism: Homo sapiens
Source: Harmonizome dataset DISEASES Text-mining Gene-Disease Association Evidence Scores 2025
Set type: disease
Association: gene-disease associations from automated text-mining of biomedical literature
Measurement: association by text-mining

A neoplasm arising from the epithelium. It may be encapsulated or non-encapsulated but non-invasive. The neoplastic epithelial cells may or may not display cellular atypia or dysplasia. In the gastrointestinal tract, when dysplasia becomes severe it is sometimes called carcinoma in situ. Representative examples are pituitary gland adenoma, follicular adenoma of the thyroid gland, and adenomas (or adenomatous polyps) of the gastrointestinal tract.. A neoplasm arising from the epithelium. It may be encapsulated or non-encapsulated but non-invasive. The neoplastic epithelial cells may or may not display cellular atypia or dysplasia. In the gastrointestinal tract, when dysplasia becomes severe it is sometimes called carcinoma in situ. Representative examples are pituitary gland adenoma, follicular adenoma of the thyroid gland, and adenomas (or adenomatous polyps) of the gastrointestinal tract. (Experimental Factor Ontology, EFO_0000232)

Genes (2708):
POMC, PRL, PTH, KRAS, TP53, CTNNB1, MEN1, BRAF, REN, SST, IGF1, CYP11B2, APC, MLH1, KCNJ5, LGR5, CCND1, MYC, MUTYH, CEACAM5, AIP, CDH1, PIK3CA, CDC73, MSH2,
EGFR, SMAD4, NR3C2, AKT1, MSH6, CYP11B1, KRT7, PTEN, GNAS, TBX19, CDKN2A, PRKAR1A, PTGS2, TG, ESR1, RET, CDX2, INS, PMS2, PAX8, CHGA, ERBB2, SSTR5, TGFB1, TRH,
CRH, MUC2, KRT20, ATP2B3, SYP, GHRH, PIK3CG, MTOR, MUC6, PIK3CB, PIK3CD, PCNA, SSTR2, EGF, CASR, STAT3, HRAS, NRAS, BCL2, IL6, CDKN1B, GAST, HNF4A, MUC5AC, PXDN,
SEPTIN9, PXDNL, CACNA1D, AXIN2, USP8, ACTB, ATP1A1, AXIN1, RSPO1, KRT19, GH1, ATP1A4, ALB, GAPDH, IGF2, GHR, NDRG4, PGR, CD44, MGMT, RNF43, HNF1A, TERT, CASP3, TNF,
TSHR, MUC1, LGALS3, AGT, EPCAM, NR5A1, AFP, NKX2-1, BMP3, CD34, SFRP2, MAPK3, SSTR1, MMP9, GSK3B, ATP1A3, IL1B, PPARG, CD8A, CDKN1A, BRCA1, HIF1A, ARMC5, SRC, JUN,
TSHB, KIT, POLD1, GPR101, PTTG1, FSHB, GH2, TGFBR2, DRD2, SDHB, POLE, STK11, MSH3, PRKACA, MC2R, MME, SNAI1, CD4, BIRC5, SDHD, KRT5, PROM1, HMGA2, PRKACB, IFNG,
CD274, BAX, MMP7, GNRH1, AFAP1, NF1, CSH1, IL10, CSH2, CYP17A1, OLFM4, ENO2, ATM, MMP2, CDK4, SFRP1, IGF1R, WNT3A, POU1F1, GCG, BMPR1A, BRCA2, ZNRF3, PDE11A, PECAM1,
ASCL2, NFKB1, MDM2, CDH17, MET, PRKACG, CXCL8, FGF2, WIF1, NTHL1, KRT8, PRLR, SDHA, FN1, RASSF1, TSC2, NCAM1, CDH2, BCL2L1, NOG, LRIG1, TCHP, KLK3, CRP, SOX9,
PTCH1, IL17A, SDHC, FBXW7, AMACR, CACNA1H, LOX, HPGD, TGFA, GLUL, PIK3C3, CCNL2, LEP, HSD11B2, MED12, SSTR3, DNMT1, GSTP1, BMI1, RUNX3, IGFBP3, SHH, NR3C1, DCLK1, COMMD3-BMI1,
NOTCH1, AVP, ATP4A, DICER1, SOX2, SDC2, ATP12A, ACE, ESR2, SMAD2, GCM2, ZEB1, EZH2, CDK2, CALB2, SNAI2, PTPRC, H3-3B, GPT, GATA3, PDE8B, GHRHR, GPC3, SMAD3, AR,
FOS, LEF1, REEP5, PLAG1, ODC1, NTRK1, GREM1, H3C12, H3-5, H3C13, H3-4, WT1, CCNB1, E2F1, FABP1, CLCN2, KDR, TPO, EPHB2, CD68, CHEK2, SSTR4, FOXP3, SCGB1A1, CREB1,
TLR4, PTHLH, TCF7L2, ARID1A, MAP2K1, TFF3, APBA1, VIP, ATG7, CDKN2C, CTLA4, PMS1, HSD3B2, PDPN, IL1A, CXCR4, NEUROG1, HGF, RSPO3, SDHAF2, ADIPOQ, VIM, TIMP1, CCL2, KLF4,
SLC2A1, RPS6KB1, PARP1, CYP19A1, WNT5A, CDK1, AHR, POU5F1, OGG1, ANXA5, CXCL1, CDKN3, KRT14, LHCGR, DKK1, CD24, LRP5, FGF10, NCOA4, CDK6, ALDH1A1, CCNA2, HSD3B1, BMP4, CXCL12,
ALK, FHIT, TMEM127, KRT18, RHOA, JAK2, CYP11A1, DNMT3B, TFF2, PKM, PTGER4, TIMP3, CDKN2B, CACNA1G, TFPI2, GOT2, FGF4, USP48, ATG5, CYP1A1, SFTPC, GLI1, CYCS, DNAH8, SNED1,
SLC5A5, RSPO2, HSP90AB1, SPP1, JAG1, CCND2, PPY, HSP90AA1, THRB, IL2, HDAC9, SHBG, FGFR1, TWIST1, NANOG, PTGS1, PPARA, DVL1, CCK, IDH1, FGF3, CASP8, FGF18, FGF9, RAF1,
FGF7, WNT1, YAP1, ERBB3, CLDN7, FGF8, IL4, EIF1AX, MCL1, REG4, PLAU, PPARD, EPAS1, CCNA1, MLH3, PROP1, FGFR4, FGF17, PDGFRA, FGF5, CYP21A2, DAPK1, CDKN1C, FGF6, NOTCH2,
LRP6, ITGAM, KCNA3, GHRL, FGF20, MSI1, CA9, FGFR2, FGF22, MYCN, CLDN1, GNA11, FGF16, NTRK3, GLB1, CASP9, IL22, AREG, ALCAM, POTEF, SIRT1, MUC4, BECN1, ALX4, CSNK1A1,
DNMT3A, INSR, EIF2AK3, BCL2L11, GNRHR, WNT3, PAX2, AP2S1, DDX53, CHEK1, PDCD1, NFE2L2, DNTT, MYB, TJP1, SLC5A8, STAT1, EPHB3, HIC1, PTK2, AMER1, APBA2, ERBB4, MKI67, AGTR1,
MYD88, SMARCA4, FH, AURKA, CABLES1, SMAD7, EP300, CDC42, FLT1, THBS1, LGR4, NOTUM, ATRX, ARG1, PITX1, ATOH1, PPIG, CAV1, GHSR, FSCN1, DLK1, HLTF, CYP2E1, ANXA10, CCNE1,
NR1H4, PTTG2, EGR1, CXCR2, ZEB2, PDGFRB, TFF1, PDCD4, MAPK8, CDX1, VEGFC, B2M, STAT5B, CSF2, NOTCH3, S100A8, MTHFR, TGFBR1, PTGES, RARB, NAPSA, DKK3, GFAP, TPCN1, MMP1,
IKBKB, KEAP1, BUB1B, FASLG, SLCO6A1, FOXO3, GNAQ, GPX2, SOCS1, SERPINA1, IL11, SFRP4, STAT5A, BTRC, FOXE1, IL6ST, HDAC1, FGF13, GATA4, AKT2, NFKBIA, DLL1, MMP3, HSPA4, TYMS,
RELA, PTPN11, IGFBP2, FOXM1, SERPINE1, WNT4, CCL5, SLC26A3, EREG, CALM3, NR1I3, EIF4EBP1, GATA6, NPPA, NES, GSTM1, ANO1, STAR, RB1, FOXO1, GDF15, GAL, PIP, IDH2, PRDM2,
GIPR, CEACAM6, NR1I2, TLR2, CDH13, FZD7, NQO1, SERPINB5, CALML3, XIAP, CRABP1, TMEFF2, BUB1, GPX3, ACVR2A, TSC1, GUSB, DROSHA, CALML6, CALML4, IL18, GUCA2A, CALML5, IRS1, RASA1,
FLNA, ABCG2, PLG, HPRT1, NMU, ICAM1, MMUT, ABL1, TIMP2, LATS1, FLCN, VHL, SOX10, LDHA, CTNND1, NR2C2, GADD45A, GUCA2B, HDAC2, CDH3, SMARCB1, NF2, SATB2, C9orf50, G6PC3,
RASSF2, IGF2R, CYP1A2, CYP27B1, TNFRSF10B, MMP14, RBPJ, JUND, SETD2, CD99, FSHR, MAPK1, IGFBP1, NKD1, DKK2, NR0B1, ABCB1, KLF5, SCT, RARA, SOCS3, TWSG1, IL13, S100A4, CD99L2,
CDK8, CTSB, CGA, F2, BGLAP, UGT1A6, B3GAT1, NME1, PTPRK, SFRP5, CHGB, CXCL5, PRKDC, PLK1, SGK1, SLC37A4, PALB2, HOPX, PLAGL2, CYP24A1, DAXX, MAF, PLA2G2A, HSD11B1, TP63,
UCHL1, MYH14, CYP1B1, TXNRD2, KMT2C, ETV6, DLL4, CCNB2, FZD1, FOLH1, JAK1, STAT6, HPGDS, OCLN, EIF4E, FGF23, GUCY2C, CD163, DPP4, HBEGF, CSF1, PTGER1, AMH, KCNK9, CA7,
JAG2, CXCL10, NFIB, H2AX, ALPP, AURKB, CYP2B6, CLDN2, KISS1, TBP, ARRB1, ELAVL1, EDN1, FGFR3, SULT2A1, IDO1, TFE3, ANXA1, TGFB2, CSF3, ITGB1, AGO2, GPT2, GPX7, CYP3A4,
G6PC2, SLC26A4, EPO, CLDN4, VIL1, FUT4, HNF1B, NR4A1, GPX6, CCN2, OXT, TNKS, FOSL1, WNT2, CCL20, SKP2, FLT4, CEMIP, ARRB2, APEX1, SQSTM1, CEACAM7, TOP2A, GPX5, ULK1,
HSPA5, GPX8, ESM1, CCDC6, SAV1, ARHGEF4, ALOX5, PHGDH, CD86, THADA, FRZB, HMOX1, SPHK1, TNKS2, NTS, RPTOR, TBL1X, RAG2, PIK3R1, APAF1, RHEB, SMO, GRB2, WNT6, MUC16,
PMAIP1, SMOX, CCND3, F3, FASN, LCN2, IGFBP7, VWF, IHH, GRP, EXO1, SLC12A3, WRN, PRKCA, TAC1, GZMB, ETS1, COL1A1, GATA2, ALPI, TCF4, HMGA1, SERPINA7, DKK4, RUNX1,
CTSD, WNT2B, NUMB, RPS6, EFNB1, ARAF, KITLG, TIGIT, CSF1R, NUMBL, FABP6, GIP, LEPR, MAX, PRKAR2B, CHUK, CREBBP, NPY, NGF, CDC25A, ARID2, DCC, CEACAM1, CITED1, DUOX2,
ITGA6, GALNT12, SCARB1, CLU, GLI2, MAML3, SREBF1, MPO, REL, MT1E, A4GNT, NOTCH4, TIAM1, ALDH7A1, H2BC21, TIGAR, CXCL2, KNG1, CRTC1, RUNX2, VCAM1, FOXA1, EFNB2, TNFSF10, IFNA1,
BCAT1, NUDT1, EZH1, PLAUR, H6PD, KL, CTCF, RASSF5, RWDD3, MACC1, RAD51, CTNNA1, FZD5, NR4A2, NEUROD1, SHC1, ARNT, SYNE1, ROS1, SPARC, FOLR1, EPHA1, AGTR2, CUL3, CCR2,
MRC1, IL6R, RABIF, KMT2D, RAD50, WNT7A, KAT2B, MYOD1, TNFSF11, XRCC1, GADD45G, FFAR2, FAS, ILK, ARG2, RETNLB, BMP2, FLT3, AVPR1B, VEGFD, RPS6KB2, FOXL2, FZD9, ATG12, SMOC2,
KRTAP5-4, HK2, GPER1, IL33, UGT1A1, CXCR1, CD80, SDC1, VCL, ATG16L1, NGFR, LATS2, CYP2C9, HDAC3, PRKAR1B, ENG, KCNJ1, CCL3, CALD1, CNRIP1, SLCO2A1, XPO5, PPARGC1A, ID1, CDC25C,
CXCL9, DVL2, ACVR1B, FAT4, MITF, SCG5, GJA1, TTR, MTR, LIN28A, NOD2, RICTOR, RPS6KA1, TET1, G6PD, CYLD, KMT2A, SP1, WEE1, CTSE, MAPK7, FAT1, CDC20, MUC17, SKP1,
E2F3, GPC1, CFLAR, BRD4, PIGR, ADAM17, PGK1, KCNK3, UGT1A10, DEFA5, TNFRSF1A, PRSS8, CDKN2D, GLP1R, TCF7, CRCT1, BCL9L, GATA5, ITGA4, PORCN, ENC1, CDH5, PIWIL1, THRA, SMAD9,
GNA12, PIWIL4, PNMT, SOX17, ALOX15, CHKA, IGFBP5, FST, CLDN3, SAT1, EPHA2, CFTR, TXN, CD36, IKZF1, ADHFE1, KDM1A, XBP1, ANXA2, MAP2K4, AKT3, HMGCR, NR0B2, SLC35A2, STUB1,
TH, MYCL, H2AC18, XRCC6, CXCL3, LYVE1, HEY1, COL1A2, ERCC1, LGR6, MAP1LC3B, ENO1, CLDN18, TP53BP1, MMP13, UGT1A7, AXL, CASP7, CREM, CUL1, H2AC20, CTBP1, LMNB1, LTF, CCN1,
LHX3, GTPBP4, CD9, TNFRSF10A, THY1, MBD4, GSTA1, SCNN1B, DLL3, NCOR1, ITGAX, BCL9, CCL4, ETS2, TET2, TBX21, GADD45B, CYB5A, BCL6, MAML2, DGCR8, HCAR2, MMP11, FOXA2, PITX2,
POSTN, SOS1, RETN, FRK, BHLHA15, APOE, CD19, WNT11, SLC2A3, FCGBP, GSK3A, UGT1A4, RPS6KA3, BIRC3, SLCO1B3, SLIT3, SELENOP, TRHR, VSNL1, HP, AGL, ESRP1, APOA1, LRP1B, TGFB3,
BNIP3, BUB3, GSR, PYGM, UGT1A8, HIGD1B, SCARB2, CEL, ESPL1, ELOC, INSM1, RXRA, SERPINA6, HESX1, CEBPB, IRS2, RARS1, PTGER3, SLC16A4, ETV4, SPINK1, SRY, CASP1, MAPK14, BSG,
GDNF, EEF1A2, HOXA9, DNAJB1, KAT2A, EML4, SOX4, PROX1, IL5, SAA2, FGF19, BBC3, PDCD1LG2, ZNF148, IFNA2, SAA1, MAML1, LAG3, WAS, RB1CC1, DUOX1, BMP7, EIF3E, EGLN1, FCGR3B,
CD63, TEK, HSPB3, EPHB4, HAVCR2, NEIL1, FCGR3A, ITGA2, DEFA6, PTGDR, LGALS4, SCNN1G, TXNRD1, EEF1A1, SFN, PXN, BARD1, VTN, VEGFB, TFRC, MUC5B, RAB5IF, LIF, PCSK2, CCKBR,
APOB, SCD, PDE2A, FZD6, NKX3-1, HES1, PI3, ENPP7, PRF1, BAG1, HSPB1, APCDD1, TPM3, PRIMA1, EZR, WNT7B, RBX1, CISH, STRN, PLIN2, ADAM10, ELN, AGR2, EWSR1, ANXA8,
TP73, FURIN, CRHR1, NPM1, YY1, SLC9A3, GC, NOX1, HES5, MTDH, SLC2A4, PHC3, IFNA17, S100A11, TRAF6, ID2, BIRC2, S100A6, FZD8, MDM4, FGF1, IL3, ID4, CENPE, H4C6,
COL18A1, CCNC, SUZ12, TFEB, B3GAT2, ST14, CD40, H1-0, TMC6, EPHX1, GLI3, FZD2, MCM7, FOXL1, RPSA, STMN1, MUC12, DAB2, RECK, SLC16A3, TACSTD2, ERVW-1, DUSP6, WNT10A, SOD2,
CXCL11, JAK3, CYP2A6, MMP10, SPDEF, UBE2C, CTSS, ITGB4, GREM2, NLRP3, HSPA8, PSAT1, FADD, ERCC2, CXCR3, ASPH, REG1A, NRG1, EYA4, RHOC, ANGPT2, REG3G, CUL2, ABCB4, CD5,
FOXQ1, THBS2, EFNB3, NOS2, NAT2, EDNRA, FZD4, ATP6AP2, KCNQ5, NTN1, H4C7, SERPINA3, CD1D, CBS, DHRS11, BCR, PGF, S100A1, CFL1, ANGPT1, VCAN, PTCH2, IGFBP6, MUC13, ERV3-1,
YBX1, CHFR, AKAP9, CD28, LRG1, CALCA, SUFU, DIABLO, NAMPT, PDPK1, NR5A2, KLRK1, DAPK2, KRT17, CD1A, RELB, CYBB, HMGB1, DIO2, PLAGL1, SCG2, DIO3, CLCA1, PDGFA, TET3,
TAGLN, IGSF1, TEAD4, LCK, PBRM1, MYBL1, TMIGD1, MAD2L1, NEDD4L, GPRC5A, WNT5B, TNFRSF8, CDO1, FZD3, XPA, PAX5, KIF1B, TGIF2-RAB5IF, NEIL2, ACLY, CYP7A1, NEUROG3, VSIG1, PTH1R, NOX4,
HAMP, NOS3, ARID1B, PYY, ZFX, MIF, IFNB1, CDH15, BMP6, CCNE2, CA2, RPLP0, IL17RA, TLR5, EFNA1, TTN, RAB5A, SALL4, NCOA3, ERVFRD-1, WNT10B, E2F4, PLEK2, SLC2A2, KCNQ1,
NTSR1, CDC25B, SLIT2, IFNA13, CDK5, LIN28B, CDH16, SIRT6, TDG, FOXF2, IL15, SRSF1, NNAT, PDE5A, ATF6, CDC6, SPART, AKR1C3, IFNA4, TLR3, PPM1D, SND1, BCL2L2, KRTAP4-5, IFNA8,
PRKD1, LAMP1, ATG3, PDGFB, IFNA6, PLEK, PAK1, ADIPOR1, MAPK9, CCL17, PAM16, IFNA21, IFNA10, IFNA14, PTGES2, CCR6, IFNA16, CEBPA, DHRS9, IFNA7, IFNA5, ITK, CCL21, ABCC2, UGT2B7,
OSMR, ESX1, CFL2, ALDH1B1, RAD51C, RRM2, UHRF1, MAPK12, TPX2, LUM, TGFBI, IL1R1, SELL, PHKA2, MYOG, IKBKG, OR1B1, LIFR, OSM, SMAD6, MTRR, YWHAZ, CCRL2, IL7, S100B,
SELE, DUOXA2, CACNA1C, EIF2AK2, GKN2, TNFRSF11B, ADIPOR2, SPATA13, ANGPTL4, AKT1S1, ITGB3, APP, GJB1, FYN, SUCLG2, DES, MTAP, CD1B, CALR, PDGFC, TRPM7, CD1E, MMP12, HSPB2, ATF3,
PYGL, MAP3K5, MSN, MRGBP, SELENOF, RAD51D, TPM1, MAP1LC3A, MST1R, CD1C, COL6A6, MYH11, FZD10, ACOX1, EPHB6, OPA1, FGA, SLC7A5, L1CAM, ELOB, MS4A12, PRKX, UVRAG, CD47, SHMT1,
PRKCD, MB, BMPR2, CD79A, HEY2, FAP, XRCC5, MSLN, EGLN2, PRDX2, GCLC, EHMT2, HMBS, GFRA1, C3, DDIT3, LHX4, RAP1GAP, MAP3K1, ADM, ACKR2, GPBAR1, FANCD2, CCR7, SUV39H1,
UNC5C, PRUNE2, VWA2, SCRIB, PTGIS, COL4A1, ROCK1, SULT1C4, SORD, WNK1, TYMP, S100A7A, ADH1C, BGN, FEN1, LDLR, IRF1, CXCL13, SULT1B1, SLC4A4, GFRA2, IGF2BP3, KCNK5, LMNA, PERP,
AICDA, CDHR5, CHD7, PTPRJ, CCL15, EDN3, ALDH1A3, FGF21, P3H1, HIPK2, AQP2, TYR, SMAD5, SPHK2, RAB11A, EIF5B, TNFRSF1B, CTRB1, KCNJ3, TBX3, GSN, IL17F, TERF2, REG3A, ZUP1,
RALGDS, TNFRSF19, DUSP1, CDH11, PHKB, CCL22, CTRB2, CA1, TSG101, TGFBR3, CDA, CYB5B, ACE2, MIER1, ITGAE, PCSK9, SRRT, UBC, FABP2, MAGEA3, SCGN, CKB, DAPK3, CD40LG, MSR1,
TWIST2, BSPRY, RAB3B, BCL2A1, CGB5, PTBP1, CASP2, FBN1, RDX, CCR5, ZG16, XPR1, FABP4, RYK, PFKM, CTTN, ANAPC10, TMPRSS2, PEBP1, NOD1, GCLM, HEPACAM2, CTRL, KLK1, IDO2,
GLS, PTTG1IP, CKM, LAMA1, PRKAR2A, FANCA, WNK4, RPS6KA2, ADH1B, DEPTOR, ADAM12, DCN, CD81, XCR1, SLC10A2, STK3, MYBL2, NDUFA13, RCC1, KLK10, ABCC1, SLC1A5, HDAC6, TERF1, CCR1,
GPX4, GSTA4, PTK2B, ISL1, CD38, PTGDS, CA12, ALOX12, IQGAP1, PRSS1, NT5E, HSPA9, ITGAV, SPOP, S100A10, NTRK2, HHIP, RALA, TMEM11, MAPK11, CCN4, TEAD1, CHI3L1, PINK1, PBK,
AQP5, RPRM, CIB1, IGF2BP1, NPPB, TLR9, CYP2C19, DDIT4, ZNF331, PRKG1, IRX1, IGFBP4, CD276, YES1, KDM6A, ADRB2, BCAR1, HOXB13, RAG1, PENK, TRPM6, PDK1, CKMT1B, CKMT2, SULT1A1,
PLAT, BANF1, RHOB, PNMA3, CXCL16, TOP1, PSMD5, BDNF, NDRG1, CCN5, LOC102723407, AQP8, TGM2, NLRP6, UBE2S, DPYD, P4HA3, NEDD4, ALDOB, ASS1, DOT1L, PRKCZ, ADGRG2, HOXA5, RBM38,
ATF4, COPS5, CYP27A1, G0S2, MAPRE1, TKFC, SIAH1, HCLS1, PCP4, MAP2K3, SLC5A2, CCNG1, FOXC1, EPHA4, KLF6, FOSB, SPON2, RASSF3, SLC16A2, GKN1, NIBAN1, PER2, GABARAPL2, AQP1, CD82,
ALPL, PDGFD, POFUT1, SPINT1, ERN1, FOXN3, ECT2, ATP2A3, HSP90B1, KLK6, UGT1A9, BAK1, RTL1, CADM1, CD74, ATG13, HNMT, SULT1C3, ATR, TLE1, SLC12A1, BCL3, UGT2B17, NEK2, CHRDL1,
BHLHE40, CDH23, SOS2, RAB20, HTR2B, RPL19, UNG, CDK7, PHLPP1, RPS20, TYRP1, MDH2, CBX7, MAPK13, RBP1, SREBF2, ACTA2, EPHA7, ATG4C, ATG14, TCF7L1, GABARAPL1, SPATA18, RAC1, FANCC,
WNT9A, KISS1R, ZNF217, SCIN, BMP5, SPINK4, SPIN2B, CRY1, BEST4, HDAC4, KRT10, AGER, RARRES2, AMBRA1, SLCO1A2, ASCL1, HPSE, SPIN2A, INSL3, NR2F1, PAEP, NUTM1, COL11A1, SLC16A1, EGFL7,
ALPG, RAC2, TJP2, UGT2B15, CENPF, TARBP2, PRB3, HNRNPA1, ZSCAN18, SPN, MTHFD1, ELANE, NFE2, EPHB1, STC1, RHPN2, PRLH, UCP2, IL9, ABCB11, GRK2, FOXP1, ERRFI1, CYP2A13, CANX,
UGT2B4, ZNF132, CACNA2D2, E2F2, EEF2K, XRCC2, NUPR1, MXD1, RHO, ADAT2, PTGES3, ANXA3, SETD1A, FCGR2A, ITGA5, EIF4G1, F11R, LYZ, MAOB, VDAC1, COL3A1, BTG2, FOXF1, SHOX2, HGFAC,
DDX5, PTK6, BIRC7, PAX7, PAX1, PRMT5, PPBP, PLCG1, POLR2A, LGALS1, SCNN1A, MCAM, PRRX1, CLCA4, RASSF6, GLS2, ELF3, ITGB2, BTC, USP7, SELP, ALDH2, FOLR2, MDK, TK1,
MAP3K8, RETREG1, PPIA, BNIP3L, NAB2, PTPN13, DDR1, PPP2R1A, SERPINB2, EDNRB, HOXD10, GLIS3, SCGB3A1, NDRG2, LPAR2, SHMT2, ESRRB, MCM9, ESRRG, HMGCS2, IL23R, ABCC3, PSMD10, NRP1, TUG1,
SP3, INHBA, GCK, ESS2, HNRNPK, KRT15, XPO1, CRY2, FFAR3, ASXL1, MAOA, NFKB2, GALR1, PTK7, DIRAS3, MLST8, FCGR2B, CACNA1S, A2M, CTSK, DKC1, UGT1A5, HRH2, CHCHD7, THBD,
PTS, SGPL1, PAX6, PCSK1, LPL, DUSP5, RBL2, ANPEP, CYP26A1, PER3, FNIP2, PDE4D, HLA-G, EEF1G, UGT2B11, XRCC3, CKS2, TFPI, USP44, SYNGAP1, CDC27, STK4, SULT1E1, COMT, DPEP1,
LTA, STRA6, UGT1A3, UCP1, MCM5, ENTPD1, DUSP4, HCK, HLA-A, CCL19, SCGB1D2, LGALS3BP, SIRT3, LMNTD1, CTAG1B, F2R, CPT1A, UMOD, S1PR2, FANCG, EFEMP1, MED13, CTNNA3, GNAO1, GAS1,
POU5F1B, INHBE, CP, HIF3A, PDX1, ACKR3, ZFP36, SMURF1, WNT9B, PIK3R4, ADCK1, IL17C, FOXC2, RAPGEF3, IGF2BP2, CBL, SLC23A1, ARHGAP35, DHCR24, WFDC2, REV1, TK2, KLLN, WWTR1, ESRRA,
ABCA1, MAP2K2, SCG3, NKRF, NUCLEOLIN, IL7R, DMBT1, DDR2, RAPGEF4, SNRPN, PTP4A3, SYK, CLOCK, ZNF676, XDH, SOCS2, HNRNPC, SCTR, RXRG, UGT2A3, MRE11, CORT, CYBA, GGH, CHD1,
ADK, MECP2, COL4A2, PCLAF, PRKN, CTBP2, AVPR2, CST3, MLXIPL, CCL7, BCL10, TTK, SKA3, TBX1, TFAP2E, DEK, FOXO4, FDX1, SMARCA2, ID3, GATA1, ESCO1, CEBPD, HSPG2, MAP3K7,
KAT5, KDM6B, CLDN6, UGT2B28, DLEC1, ENTPD5, TYK2, SESN2, CD3E, CD69, CUL4A, ASTE1, CRK, CA4, AKR1B10, CUX1, IRX5, CLDN8, FAH, TAGLN2, ATP2B4, RACK1, CWH43, NCR1, SLC23A2,
ADAM9, LRIG2, SOST, UGT2B10, PIK3R2, POLM, AGFG1, SLC20A1, KCNAB2, ESCO2, NRCAM, RAP1B, RAD21, FCGR1A, CLDN5, ATP7A, HFE, VAV2, DACT1, PSMA7, TP53INP1, INHBB, GOLPH3, KMT5A, CYP2W1,
ANG, P4HB, DLGAP5, UBE2K, TSPAN8, ATP5F1A, EIF2S1, PFKFB3, ADCYAP1, ATG10, ENPP2, VASP, SELENOS, MAP1A, EMCN, FDXR, CXCL14, TCF3, H3-3A, CDT1, PRMT1, PTPRT, SERPING1, IL4R, S100A9,
OGN, CCL11, NBR1, WAC, NPTX2, UGT2A2, PGC, LAMTOR5, PDE4A, MUCL3, CYP2D6, CIRBP, PHKG2, FABP5, ZNF717, AVPR1A, PCK1, RIPK2, MUC7, ATG4B, IRS4, ADH1A, CALN1, NEDD9, TCFL5,
IRF4, LRRC4, SIX1, LIPE, RECQL4, CSNK2A2, EBAG9, NAT1, KLK2, SLCO1C1, ETV5, COL12A1, PRDM1, PDK4, HS3ST2, SLC3A2, RACGAP1, DEFB1, ITPR3, DHFR, MYH9, RIPK1, RIPK3, PGK2, CSMD3,
PLEC, FRMD6, MUC20, SLC9A1, MCM3, DVL3, CCL25, LAMP2, HTATIP2, SLCO1B1, RNH1, ABCC4, MGLL, NDC80, KDM5A, CAMK4, RPL22, PF4, MPG, ITPR1, SEMG1, KLHL3, LAMC2, HUWE1, ALOX15B,
TNS4, HABP2, POR, NOMO3, MAP1S, FAT3, SH3GLB1, GCGR, PRDX1, ATG101, MSI2, CTSL, ACVR1, TXNIP, PLA2G4A, DACH1, RBM10, SOAT1, NCOA1, FAM90A1, ATP4B, SLC7A11, SOD1, HOOK1, ATG9B,
SLC25A11, TP53BP2, ROBO1, ACR, HSD17B1, SNCA, XRCC4, EIF3H, MTA1, GRB7, HPX, NR4A3, ZPR1, CHST7, ALDH3A1, GRPR, GZMA, CRACD, AKR7A2, MMP8, PYGB, MX1, EPS8, MAP2K5, CLDN15,
PAK5, TCF12, MCM6, METTL3, RORC, CHD8, USP9X, LY96, TRPV5, LRIG3, PGM1, RHOD, CASP5, ERAS, MT1G, ACADS, ZBTB33, SPRY2, IRF3, CCR9, CMA1, WWOX, GNA13, EML2, CALCR,
ITGA3, DYNC1I2, DRD5, ONECUT2, IFITM1, RUBCN, AKR1B1, TRPV6, EIF4A1, GZMM, CNR1, PAOX, LIMK1, SRSF3, KRT13, COL5A1, PAX3, RPS18, SMOC1, TINF2, ACSL4, FNIP1, PTPN1, NR2F2, MCM4,
SLC5A1, COL6A3, TBXAS1, CD151, TKTL1, GJB2, FAM133A, OR6X1, AOC3, PYCARD, ACVR2B, RPL13A, NOMO2, H2AZ1, RND3, COL5A2, EEF2, PAK4, APOBEC1, SPI1, LPAR1, TNFRSF25, CAMK2G, CD300C, SLC12A2,
L1TD1, PHLDA1, SUMO1, PTF1A, REV3L, CX3CR1, RSPO4, AIM2, PPIB, PRDM5, ICOS, SOX5, INPP4B, KLF2, FITM2, ADAR, ST6GALNAC1, UBE2I, CSE1L, CLDN9, POLD3, TPT1, PCDHGC3, REG1B, ASNS,
KSR1, APC2, PHLPP2, CD33, IQGAP2, SAG, NOMO1, FUS, SERPINC1, CCDC80, MSX1, EPRS1, AGRN, ELMO1, RASSF10, ZNF77, PC, MRPL19, MAT2A, NPR3, TLN1, MAPKAP1, TECR, MAP1B, ERCC5,
COX4I1, DNMT3L, BIVM-ERCC5, LYN, EGR2, NOS1, FKBP1A, SOD3, ADAM28, KIAA1217, SULF1, AHCY, GPNMB, ZNF569, RASL10B, TELO2, LIG4, EGLN3, POLE2, EIF4A2, CEACAM8, GALR3, CLDN11, CD27, GSTA2,
RORA, BTK, MUC3A, NCOA2, PYGO1, IL13RA2, PTMA, TBK1, TDO2, MGAM, CGAS, TRIM29, RBP4, ETV1, CA3, OLIG2, E2F5, HLA-DRA, FBLN1, IL22RA1, CSN2, NID1, PPP2R1B, PRSS58, LPP,
CDH4, KCNJ11, IRAK1, CLGN, HMMR, POLB, SPINT2, ZNF568, ABCC8, CARM1, TGIF1, POU6F2, PIAS3, IRX3, SLIT1, HBB, MEIS1, CCL18, PIK3C2A, SPAG9, KDM5C, DDB1, DEFA1B, SMIM20, PREX2,
RAP1A, TTF1, SELENBP1, IL25, PIR, MAFG, RAB25, LIMA1, ADA, ANOS1, TRNP1, CAGE1, LHB, FTO, GGT1, PKHD1, FKBP5, RAB27B, SIRT2, PSPN, TFAP4, MTUS1, CREB3L2, HSPA1B, S100A2,
ACACA, SCD5, ENTPD2, TRRAP, POLL, SERPINF2, BMPR1B, ACSS2, HPSE2, DEFA1, RBFOX3, BAMBI, CACNA1A, CRB3, KIAA1549L, CTNNBIP1, CR2, MAPK4, HSD17B3, TAGLN3, TNFAIP3, CSK, DDC, HOXA10, DCX,
VAV3, CAV2, MST1, FOLR3, SLCO4A1, HNRNPDL, ADD2, CD83, TMPRSS13, TRPV1, SMUG1, CLDN23, PNPLA3, HPN, TCF15, FXYD5, NCF1, AKAP13, LRP2, EIF5A2, NSD1, FRS2, CLCNKB, PLK4, PHB2,
LAP3, RTL10, MYL9, ADAMTS1, ORM1, EN1, ACKR5, GFI1, TM4SF1, AKAP12, PTP4A1, PTPN23, TYRO3, KCNJ18, TAF1B, MBL2, SFPQ, MAPKAPK2, EMP1, CYP2R1, BRMS1L, PTPRU, BHMT, KHK, PDLIM2,
FANCI, KCNH2, HOXB1, SDC4, FOXD3, MEX3A, MAD1L1, PTGFR, TGFBR3L, OR52E6, SATB1, ARHGDIB, PPP1R13L, GALR2, MC4R, CKS1B, DEFB4A, GALNT9, CHRD, NFATC3, VAV1, NRARP, BRD2, UBD, CACNA1E,
APLN, RBM15, CSDE1, BMP1, SERPINE2, QKI, PTPRD, TRIM28, NFE2L3, WNT16, HOXB7, SLC26A2, PARK7, IL2RG, ADRM1, SIRT4, NLK, IL33R, TRIP13, DEFA4, TBX5, ZYX, CCAR2, CLRN1, ISX,
TOMM20, TPD52, USP6, IZUMO1R, ANTXR1, MIB1, CENPA, RRBP1, VANGL1, ALDH18A1, IL10RA, GABARAP, PNLIP, S100G, MGAT5, MEST, KIF11, CRYZ, MTSS1, MPPED2, BRIP1, PRKG2, PIEZO1, ZNF763, FBXO4,
ACSL5, ZNF625, KCNMA1, RHOU, MUC21, OTOP3, AKR1C1, GAS6, CHST12, ATP2C1, PCDH17, FBP1, NRTN, THPO, SIN3A, NOXA1, ACSL1, ADD1, BTG4, MOB1A, SPEN, GOLGA8B, RAB27A, EPHA5, TUBB3,
IL22RA2, SLX4, GOLM1, PSPH, DDB2, CST6, EFNA5, LAMA5, PAPOLG, OBSCN, AGRP, ECM1, LILRB2, DUSP12, SOX11, FOXA3, NUSAP1, TLR7, FANCM, BAP1, CXCR6, MSTN, SRF, HOXC6, STK24,
TFAM, ADRB1, NRIP1, LOXL2, TPH1, PDE3B, AZGP1, KIF5B, IL2RA, VGLL4, CD59, CCNF, SMURF2, FBLN2, GLP2R, OPCML, CNOT3, SLC11A2, RAD51B, GRB10, ISG15, PTN, RAD17, EPHA3, DHH,
TCF21, AMHR2, SEPHS2, UBR5, GSTM2, CDK9, SI, DSP, CNTF, IER3, ARHGAP5, MAD2L2, MSH4, RARRES1, ITIH4, TSPO, FBL, PIK3R3, ZBTB16, PDK2, SLC7A1, MCM8, RFC3, FLNB, ZNF44,
ZNF436, TIA1, HSPD1, HOXD13, KIF23, GLIS1, BAD, CUL5
